Disease: Glycogen Storage Disease IIIC
Species: Homo sapiens
Database: Rat Genome Database disease ontology annotations
Identifier: DOID:9002814
Synonyms: GSD IIIC
Parent terms: is a glycogen storage disease III
Evidence codes: IAGP association of genotype and phenotype

Genes annotated directly (1):
- AGL (amylo-alpha-1,6-glucosidase and 4-alpha-glucanotransferase): IAGP from ClinVar
